GO term: translation release factor activity, codon specific
Species: Candida tropicalis MYA-3404
Database: Gene Ontology annotations
Description: A translation release factor that is specific for one or more particular termination codons; acts at the ribosomal A-site and require polypeptidyl-tRNA at the P-site.
Identifier: GO:0016149
Parent terms: is a translation release factor activity
Aspect: molecular function
Evidence codes: IEA electronic annotation

Genes annotated directly (2):
- CTRG_00324 (uncharacterized protein): enables, IEA
- ERF1 (translation termination factor eRF1): enables, IEA
